Disease: distal arthrogryposis type 1C
Species: Mus musculus
Database: Alliance of Genome Resources disease annotations
Description: A distal arthrogryposis type 1 characterized by congenital contractures, scoliosis, and short stature that has material basis in heterozygous or homozygous mutation in the MYLPF gene on chromosome 16p11.2.
Identifier: DOID:0112190
Synonyms: DA1C
Parent terms: is a autosomal genetic disease; is a distal arthrogryposis type 1
Evidence codes: IEA electronic annotation

Associated genes (1):
- Mylpf (myosin light chain, phosphorylatable, fast skeletal muscle): implicated via orthology, IEA based on MYL11 (Hsa)
